Organism: Candida albicans SC5314
Source: Candida Genome Database phenotype annotations

Genes whose perturbation gives this phenotype (95):
- SOK1 (Sok1p): null, homozygous diploid, classical genetics, has reduced cell wall mannan, as evidence by reduced binding to concavalin A PMID:41294332
- MKC1 (mitogen-activated serine/threonine-protein kinase): null, homozygous diploid, classical genetics PMID:9493378
- FGR41 (Fgr41p): null, homozygous diploid, classical genetics, higher levels of beta(1, 3)-glucan exposure than wild type PMID:41891702
- PGA62 (Pga62p): null, homozygous diploid, classical genetics, increased thickness of central chitin/glucan layer PMID:18765290
- MDM12: null, homozygous diploid, classical genetics, reduced glucan levels and patchy and uneven distribution of β-1,3-glucan on the cell surface PMID:40864261
- SFP1 (zinc-coordinating transcription factor): null, homozygous diploid, classical genetics, increased cell wall content of polysaccharides, chitin, glucan, and mannan PMID:36422017
- MMM1: repressible, homozygous diploid, classical genetics, under repressive conditions, reduced chitin and glucan levels, with patchy and uneven distribution of β-1,3-glucan on the ce PMID:40864261
- SLN1 (Sln1p): null, homozygous diploid, classical genetics, increased cell well remodeling when co-cultured with E. coli PMID:41558479
- PMI1 (mannose-6-phosphate isomerase): repressible, heterozygous diploid, classical genetics, after 24 h of repression by 25 ug/ml doxycycline, reduced mannose content PMID:41717330
- MID1 (Mid1p): null, homozygous diploid, classical genetics, decreased thickness PMID:18765290
- GOA1 (Goa1p): null, homozygous diploid, classical genetics PMID:26809064
- SSN8 (cyclin-dependent protein serine/threonine kinase regulator): null, homozygous diploid, classical genetics, beta-glucan is unmasked at regions of polarized growth PMID:16652171
- SKO1 (Sko1p): null, homozygous diploid, classical genetics, decreased cell well remodeling when co-cultured with E. coli PMID:41558479
- PHR1 (Phr1p): null, homozygous diploid, classical genetics, increased thickness of central chitin/glucan layer PMID:18765290
- SMF12 (divalent metal ion transporter): null, homozygous diploid, classical genetics, in the absence of exogenous manganese, unmasking of beta-glucan and chitin PMID:41059713
- MNN45: null, homozygous diploid, classical genetics, altered cell wall mannans, as detected by decreased Alcian Blue binding PMID:15821124
- RAP1 (DNA-binding transcription factor): null, homozygous diploid, classical genetics, increased cell surface hydrophobicity and increased levels of cell wall polysaccharides PMID:36416583
- BMT3 (Bmt3p): null, homozygous diploid, classical genetics, strongly decreased beta-mannosylation of both acid-stable and acid-labile fractions of phosphopeptid PMID:18234669
- BMT1 (Bmt1p): null, homozygous diploid, classical genetics, strongly decreased beta-mannosylation of both acid-stable and acid-labile fractions of phosphopeptid PMID:18234669
- LRG1 (Lrg1p): null, haploid, classical genetics PMID:31530671
- ZCF31 (Zcf31p): null, homozygous diploid, classical genetics, mutant shows increased wall thickness PMID:40118513
- ENG1 (endo-1,3(4)-beta-glucanase): null, homozygous diploid, classical genetics, mutant shows more exposed beta-1,3-glucan at the cell surface PMID:38938582; null, homozygous diploid, classical genetics, higher levels of beta(1, 3)-glucan exposure than wild type PMID:41891702
- CDA2 (chitin deacetylase): null, homozygous diploid, classical genetics, accumulates chitin and has thicker cell walls PMID:41091825
- ERI1: repressible, heterozygous diploid, classical genetics PMID:39119676
- CHT3 (Cht3p): null, homozygous diploid, classical genetics, shows differences in surface-exposed chitin molecules leading to increased aggregation PMID:40980016
- CHS2 (chitin synthase I): null, homozygous diploid, classical genetics PMID:9493376
- ERG11 (sterol 14-demethylase): reduction of function, homozygous diploid, classical genetics, significant exposure of chitin and β-glucan PMID:35163552
- SIR2 (Sir2p): null, homozygous diploid, classical genetics, aberrant distribution and exposure of mannan and beta-glucan PMID:38682948
- BCR1 (transcription factor BCR1): null, homozygous diploid, classical genetics, increased cell well remodeling when co-cultured with E. coli PMID:41558479
- ROT1 (Rot1p): repressible, heterozygous diploid, classical genetics, under repressive conditions, increased beta-1,3-glucan and decreased mannose content PMID:42042339
- PGA4 (1,3-beta-glucanosyltransferase): null, homozygous diploid, classical genetics, increased thickness PMID:18765290
- TPK1 (cAMP-dependent protein kinase catalytic subunit TPK1): null, homozygous diploid, classical genetics PMID:22882910
- RLM1 (Rlm1p): null, homozygous diploid, classical genetics, decreased cell well remodeling when co-cultured with E. coli PMID:41558479
- HAP2 (Hap2p): null, homozygous diploid, classical genetics, increased chitin and glucan exposure PMID:40819981
- CRZ1 (DNA-binding transcription factor): null, homozygous diploid, classical genetics, increased cell well remodeling when co-cultured with E. coli PMID:41558479
- HOG1 (mitogen-activated protein kinase): null, homozygous diploid, classical genetics, decreased cell well remodeling when co-cultured with E. coli PMID:41558479
- MCD4 (mannose-ethanolamine phosphotransferase): repressible, heterozygous diploid, classical genetics, repressing conditions (doxycycline) PMID:31073667
- PDE2 (3',5'-cyclic-nucleotide phosphodiesterase): null, homozygous diploid, classical genetics, cell wall is thinner than wild type PMID:15789349
- STE11 (mitogen-activated protein kinase kinase kinase): activation, heterozygous diploid, classical genetics, beta(1,3)-glucan exposed on yeast cell surface PMID:34432857
- MDM34 (ERMES complex subunit): null, homozygous diploid, classical genetics, reduced chitin and glucan levels, with patchy and uneven distribution of β-1,3-glucan on the ce PMID:40864261
- MNN9 (mannosyltransferase complex subunit): null, homozygous diploid, classical genetics PMID:10672182; null, homozygous diploid, classical genetics, decreased cell wall mannan PMID:10601199
- GPI7 (mannose-ethanolamine phosphotransferase): null, homozygous diploid, classical genetics, association of GPI-linked proteins and cell wall mannoproteins is decreased PMID:12101300
- PMT1 (dolichyl-phosphate-mannose-protein mannosyltransferase): null, homozygous diploid, classical genetics PMID:10672182; null, homozygous diploid, classical genetics, drastically altered composition PMID:15659169
- CTA8 (stress-responsive transcription factor): repressible, heterozygous diploid, classical genetics, repressing conditions (doxycycline) PMID:27889440
- MNN4 (Mnn4p): null, heterozygous diploid, classical genetics, altered cell wall mannans, as detected by decreased Alcian Blue binding PMID:15821124; null, heterozygous diploid, classical genetics, altered cell wall mannans, as detected by Alcian Blue binding intermediate between that of the homoz PMID:15271989; null, homozygous diploid, classical genetics, altered cell wall mannans, as detected by lack of Alcian Blue binding PMID:15271989; 2 more
- PMT4 (dolichyl-phosphate-mannose-protein mannosyltransferase): null, homozygous diploid, classical genetics, drastically altered composition
- PFY1 (profilin): null, homozygous diploid, classical genetics, thicker than wild type PMID:39992147
- HHT21 (Hht21p): null, homozygous diploid, classical genetics, abnormal deposition of mannans and chitin PMID:38000336
- PGA31 (Pga31p): null, homozygous diploid, classical genetics, decreased thickness PMID:18765290
- GDA1 (guanosine diphosphatase): null, homozygous diploid, classical genetics PMID:12455990
- SAM37 (SAM complex subunit): null, homozygous diploid, classical genetics PMID:22286093
- PHR2 (1,3-beta-glucanosyltransferase): null, homozygous diploid, classical genetics, increased cell-wall chitin-linked glucosylated mannoprotein fraction; severely decreased synthesis o PMID:10559174
- UBI4 (ubiquitin): overexpression, homozygous diploid, classical genetics, increased beta-glucan content in cell walls PMID:40397362
- GNA1 (glucosamine 6-phosphate N-acetyltransferase): repressible, heterozygous diploid, classical genetics, after 24 h of repression by 25 ug/ml doxycycline, altered proportions of mannose, glucan, and chitin PMID:41717330
- RHD3 (Rhd3p): null, homozygous diploid, classical genetics, reduced level of mannose in the cell wall PMID:20533408
- CDC10 (septin): null, homozygous diploid, classical genetics, defect is enhanced at elevated temperature PMID:16858141; null, heterozygous diploid, classical genetics, defect is intermediate between that of the homozygous null mutant and wild type; defect is enhanced  PMID:16858141
- GSC1 (1,3-beta-glucan synthase): unspecified, homozygous diploid, classical genetics PMID:18180350
- AGM1 (phosphoacetylglucosamine mutase): repressible, heterozygous diploid, classical genetics, after 24 h of repression by 25 ug/ml doxycycline, altered proportions of mannose, glucan, and chitin PMID:41717330
- TRR1 (thioredoxin-disulfide reductase): repressible, heterozygous diploid, classical genetics, under repression, decreased cell wall glucan and increased sensitivity to cell wall stressors PMID:42574622
- HOS1 (histone deacetylase): null, homozygous diploid, classical genetics, mutant exhibits a thinner cell wall with abnormal mannans PMID:40112660
- TUP1 (chromatin-silencing transcriptional regulator): null, homozygous diploid, classical genetics, effect is slight PMID:9204892
- RHD1 (Rhd1p): null, homozygous diploid, classical genetics, strongly decreased beta-mannosylation of both acid-stable and acid-labile fractions of phosphopeptid PMID:18234669
- PMR1 (Ca(2+)/Mn(2+)-transporting P-type ATPase): null, homozygous diploid, classical genetics, altered cell wall mannan content PMID:15843378
- DFG5 (putative mannan endo-1,6-alpha-mannosidase): null, homozygous diploid, classical genetics, increased thickness PMID:18765290
- PGI1 (glucose-6-phosphate isomerase): repressible, heterozygous diploid, classical genetics, after 24 h of repression by 25 ug/ml doxycycline, altered proportions of mannose, glucan, and chitin PMID:41717330
- SUR7 (Sur7p): null, homozygous diploid, classical genetics, cell wall exhibits gross abnormalities, including growth of intracellular cell wall structures PMID:18799621
- SKN2 (Skn2p): null, homozygous diploid, classical genetics, outer cell wall layer is thicker in mutant PMID:39636210
- GCN5 (histone acetyltransferase): null, homozygous diploid, classical genetics PMID:31263212
- HHF1 (histone): null, homozygous diploid, classical genetics, abnormal deposition of mannans and chitin PMID:38000336
- SPF1 (ion-transporting P-type ATPase): null, homozygous diploid, classical genetics, shows loss of cell-wall-anchored Hwp1p PMID:40415905; null, homozygous diploid, classical genetics PMID:23731904
- KER1: null, homozygous diploid, classical genetics, increased cell surface hydrophobicity PMID:15289560
- UGP1 (UTP glucose-1-phosphate uridylyltransferase): repressible, heterozygous diploid, classical genetics, after 24 h of repression by 25 ug/ml doxycycline, altered proportions of mannose, glucan, and chitin PMID:41717330
- KRE6 (beta-glucan synthesis-associated protein): null, homozygous diploid, classical genetics, reduced content of beta-1,6-glucan and mannan, increased content of beta-1,3-glucan and chitin PMID:39636210
- GFA1 (glutamine--fructose-6-phosphate transaminase (isomerizing)): repressible, heterozygous diploid, classical genetics, after 24 h of repression by 25 ug/ml doxycycline, altered proportions of mannose, glucan, and chitin PMID:41717330
- PBS2 (mitogen-activated protein kinase kinase): null, homozygous diploid, classical genetics, decreased cell well remodeling when co-cultured with E. coli PMID:41558479
- ECM33 (Ecm33p): null, homozygous diploid, classical genetics PMID:16400176; null, homozygous diploid, classical genetics, altered pattern of surface-exposed proteins PMID:18546157; null, heterozygous diploid, classical genetics, defect is intermediate between that of the homozygous null mutant and wild type PMID:16400176
- HAP5 (Hap5p): null, homozygous diploid, classical genetics, increased chitin and glucan exposure PMID:40819981
- CEK1 (mitogen-activated serine/threonine-protein kinase): null, homozygous diploid, classical genetics, less electron-dense cell-walls seen in transmission electron microscopy PMID:20100861
- CUP9 (transcription factor CUP9): null, homozygous diploid, classical genetics, increased cell well remodeling when co-cultured with E. coli PMID:41558479
- UAP1 (UDP-N-acetylglucosamine diphosphorylase): repressible, heterozygous diploid, classical genetics, after 24 h of repression by 25 ug/ml doxycycline, altered proportions of mannose, glucan, and chitin PMID:41717330
- URA3 (orotidine-5'-phosphate decarboxylase): null, homozygous diploid, classical genetics, mutant shows increased beta-1,3-glucan exposure PMID:39115319
- CHS3 (chitin synthase): null, homozygous diploid, classical genetics PMID:9493376
- SKN1 (Skn1p): null, homozygous diploid, classical genetics, outer cell wall layer is thicker in mutant PMID:39636210
- NUM11: null, homozygous diploid, classical genetics, increased cell wall thickness with higher polysaccharide content and enhanced polysaccharide surface PMID:40531863
- BMT4 (Bmt4p): null, homozygous diploid, classical genetics, strongly decreased beta-mannosylation of both acid-stable and acid-labile fractions of phosphopeptid PMID:18234669
- SMF11: null, homozygous diploid, classical genetics, in the absence of exogenous manganese, unmasking of beta-glucan and chitin PMID:41059713
- SRB1 (mannose-1-phosphate guanylyltransferase): repressible, heterozygous diploid, classical genetics, after 24 h of repression by 25 ug/ml doxycycline, reduced mannose content PMID:41717330; repressible, heterozygous diploid, classical genetics, after 24 h of repression by 25 ug/ml doxycycline, altered proportions of mannose, glucan, and chitin PMID:41717330
- PMM1 (phosphomannomutase): repressible, heterozygous diploid, classical genetics, after 24 h of repression by 25 ug/ml doxycycline, reduced mannose content PMID:41717330; repressible, heterozygous diploid, classical genetics, after 24 h of repression by 25 ug/ml doxycycline, altered proportions of mannose, glucan, and chitin PMID:41717330
- SSR1 (Ssr1p): null, homozygous diploid, classical genetics, decreased thickness PMID:18765290
- KRE5 (Kre5p): null, homozygous diploid, classical genetics, beta-glucan is unmasked PMID:16652171
- MDM10 (Mdm10p): repressible, homozygous diploid, classical genetics, under repressive conditions, reduced chitin and glucan levels, with patchy and uneven distribution of β-1,3-glucan on the ce PMID:40864261
- SLA1 (cytoskeletal protein-binding protein): null, homozygous diploid, classical genetics, thicker cell walls with increased chitin content PMID:39464835
- CSH1 (Csh1p): null, homozygous diploid, classical genetics, decreased cell surface hydrophobicity PMID:11371521
- CAS5 (Cas5p): null, homozygous diploid, classical genetics, mutant shows a thickened inner wall layer PMID:40142575
- HAP31 (Hap31p): null, homozygous diploid, classical genetics, increased chitin and glucan exposure PMID:40819981

Phenotype: cell wall morphology: abnormal
The size, shape, or appearance of the cell wall.
